Organism: Homo sapiens
Source: Enrichr library Transcription Factor PPIs
Set type: proteins that physically interact with the named protein or belong to its complex

Genes (12):
- SMC3 (structural maintenance of chromosomes 3)
- SIN3A (SIN3 transcription regulator family member A)
- APP (amyloid beta precursor protein)
- SIN3B (SIN3 transcription regulator family member B)
- BUB1B (BUB1 mitotic checkpoint serine/threonine kinase B)
- CDC20 (cell division cycle 20)
- SMAD5 (SMAD family member 5)
- SMARCA5 (SNF2 related chromatin remodeling ATPase 5)
- SMAD1 (SMAD family member 1)
- MAX (MYC associated transcriptional regulator X)
- UBC (ubiquitin C)
- MYC (MYC proto-oncogene, bHLH transcription factor)

Gene list: MXI1
